GO term: benzoate transport
Species: Pseudomonas aeruginosa PAO1
Database: Gene Ontology annotations
Description: The directed movement of benzoate, the anion of benzoic acid (benzenecarboxylic acid) into, out of or within a cell, or between cells, by means of some agent such as a transporter or pore.
Identifier: GO:0042919
Parent terms: is a monocarboxylic acid transport
Aspect: biological process
Evidence codes: IEA electronic annotation

Genes annotated directly (1):
- PA1651 (transporter): involved in, IEA
